# mmu-miR-378a-5p

Organism: Mus musculus
Source: RegNetwork

Targets (7):
- Chmp4c (charged multivesicular body protein 4C)
- Cyb5rl (cytochrome b5 reductase-like)
- Gpr35 (G protein-coupled receptor 35)
- Hrnr (hornerin)
- Odc1 (ornithine decarboxylase, structural 1)
- Usp12 (ubiquitin specific peptidase 12)
- Zfp704 (zinc finger protein 704)
